Stage 5 chronic kidney disease
Homo sapiens, Human Phenotype Ontology gene annotations

A degree of kidney failure severe enough to require dialysis or kidney transplantation for survival characterized by a severe reduction in glomerular filtration rate (less than 15 ml/min/1.73 m2) and other manifestations including increased serum creatinine.

Identifier: HP:0003774
Synonyms: Chronic renal failure; End stage renal disease; End stage renal failure; End-stage renal disease; End-stage renal failure
Parent terms: is a Chronic kidney disease

Genes with this phenotype in their diseases (145):
- ACTN4 (actinin alpha 4): Hereditary steroid-resistant nephrotic syndrome (ORPHA:656, frequent); focal segmental glomerulosclerosis 1 (OMIM:603278, 1/1)
- ADIPOQ (adiponectin, C1Q and collagen domain containing): Hypoadiponectinemia (OMIM:612556, 5/10)
- AGXT (alanine--glyoxylate aminotransferase): Primary hyperoxaluria type 1 (ORPHA:93598, occasional)
- AHI1 (Abelson helper integration site 1): Joubert syndrome 3 (OMIM:608629)
- ALG5 (ALG5 dolichyl-phosphate beta-glucosyltransferase): Autosomal dominant polycystic kidney disease (ORPHA:730, frequent); polycystic kidney disease 7 (OMIM:620056, 6/19)
- ALG9 (ALG9 alpha-1,2-mannosyltransferase): Autosomal dominant polycystic kidney disease (ORPHA:730, frequent)
- ALMS1 (ALMS1 centrosome and basal body associated protein): Alström syndrome (ORPHA:64, occasional)
- ANKFY1 (ankyrin repeat and FYVE domain containing 1): Hereditary steroid-resistant nephrotic syndrome (ORPHA:656, frequent)
- ANKS6 (ankyrin repeat and sterile alpha motif domain containing 6): nephronophthisis 16 (OMIM:615382, 6/7)
- ANLN (anillin, actin binding protein): Hereditary steroid-resistant nephrotic syndrome (ORPHA:656, frequent); focal segmental glomerulosclerosis 8 (OMIM:616032, 6/6)
- ANTXR1 (ANTXR cell adhesion molecule 1): GAPO syndrome (OMIM:230740, 1/4)
- APOA1 (apolipoprotein A1): (OMIM:620657, 2/2)
- APOA4 (apolipoprotein A4): autosomal dominant tubulointerstitial kidney disease 6 (OMIM:621106, 1/1)
- APOL1 (apolipoprotein L1): Hereditary steroid-resistant nephrotic syndrome (ORPHA:656, frequent); focal segmental glomerulosclerosis 4, susceptibility to (OMIM:612551)
- APRT (adenine phosphoribosyltransferase): Adenine phosphoribosyltransferase deficiency (ORPHA:976, occasional)
- ARHGAP24 (Rho GTPase activating protein 24): Hereditary steroid-resistant nephrotic syndrome (ORPHA:656, frequent)
- ARHGDIA (Rho GDP dissociation inhibitor alpha): nephrotic syndrome, type 8 (OMIM:615244, 1/2); Hereditary steroid-resistant nephrotic syndrome (ORPHA:656, frequent)
- AVIL (advillin): nephrotic syndrome, type 21 (OMIM:618594, 2/2); Hereditary steroid-resistant nephrotic syndrome (ORPHA:656, frequent)
- BBIP1 (BBSome interacting protein 1): Bardet-Biedl syndrome 18 (OMIM:615995, 1/1)
- BICC1 (BicC family RNA binding protein 1): Autosomal dominant polycystic kidney disease (ORPHA:730, frequent)
- BNC2 (basonuclin zinc finger protein 2): Posterior urethral valve (ORPHA:93110, occasional)
- BSND (barttin CLCNK type accessory subunit beta): Bartter syndrome type 4 (ORPHA:89938, occasional)
- C3 (complement C3): atypical hemolytic-uremic syndrome with C3 anomaly (OMIM:612925, 8/14)
- CC2D2A (coiled-coil and C2 domain containing 2A): Joubert syndrome 9 (OMIM:612285, 1/20)
- CD151 (CD151 molecule (Raph blood group)): epidermolysis bullosa simplex 7, with nephropathy and deafness (OMIM:609057, 3/3)
- CD2AP (CD2 associated protein): Hereditary steroid-resistant nephrotic syndrome (ORPHA:656, frequent)
- CD81 (CD81 molecule): immunodeficiency, common variable, 6 (OMIM:613496, 1/1)
- CEP164 (centrosomal protein 164): Senior-Loken syndrome (ORPHA:3156, very frequent)
- CEP290 (centrosomal protein 290): Joubert syndrome 5 (OMIM:610188, 11/12); Senior-Loken syndrome 6 (OMIM:610189, 2/2); Senior-Loken syndrome (ORPHA:3156, very frequent)
- CEP83 (centrosomal protein 83): nephronophthisis 18 (OMIM:615862, 6/6)
- CFHR5 (complement factor H related 5): C3 glomerulonephritis (OMIM:614809)
- CILK1 (ciliogenesis associated kinase 1): Cranioectodermal dysplasia 6 (OMIM:621337, 3/5)
- CLCN5 (Cl-/H+ antiporter 5): Dent disease type 1 (OMIM:300009, 2/28)
- CLCNKA (chloride voltage-gated channel Ka): Bartter syndrome type 4 (ORPHA:89938, occasional)
- CLCNKB (chloride voltage-gated channel Kb): Bartter syndrome type 4 (ORPHA:89938, occasional)
- CLDN16 (claudin 16): renal hypomagnesemia 3 (OMIM:248250, 7/45)
- CLDN19 (claudin 19): renal hypomagnesemia 5 with ocular involvement (OMIM:248190, 8/12)
- COL4A3 (collagen type IV alpha 3 chain): Autosomal recessive Alport syndrome (ORPHA:88919, frequent); Autosomal dominant Alport syndrome (ORPHA:88918, occasional); X-linked Alport syndrome (OMIM:301050); 3 more
- COL4A4 (collagen type IV alpha 4 chain): Autosomal recessive Alport syndrome (ORPHA:88919, frequent); Autosomal dominant Alport syndrome (ORPHA:88918, occasional); X-linked Alport syndrome (OMIM:301050); 1 more
- COL4A5 (collagen type IV alpha 5 chain): X-linked Alport syndrome (ORPHA:88917, frequent); X-linked Alport syndrome (OMIM:301050); X-linked Alport syndrome-diffuse leiomyomatosis (ORPHA:1018, occasional)
- COL4A6 (collagen type IV alpha 6 chain): X-linked Alport syndrome-diffuse leiomyomatosis (ORPHA:1018, occasional)
- COQ6 (coenzyme Q6, monooxygenase): familial steroid-resistant nephrotic syndrome with sensorineural deafness (OMIM:614650, 8/12)
- COQ8B (coenzyme Q8B): Hereditary steroid-resistant nephrotic syndrome (ORPHA:656, frequent); nephrotic syndrome, type 9 (OMIM:615573, 9/9)
- CPT2 (carnitine palmitoyltransferase 2): Carnitine palmitoyl transferase II deficiency, myopathic form (ORPHA:228302, occasional)
- CRB2 (crumbs cell polarity complex component 2): Hereditary steroid-resistant nephrotic syndrome (ORPHA:656, frequent)
- CTNS (cystinosin, lysosomal cystine transporter): nephropathic cystinosis (OMIM:219800, 2/2); juvenile nephropathic cystinosis (OMIM:219900); Juvenile nephropathic cystinosis (ORPHA:411634, occasional)
- DAAM2 (dishevelled associated activator of morphogenesis 2): Hereditary steroid-resistant nephrotic syndrome (ORPHA:656, frequent)
- DCDC2 (doublecortin domain containing 2): nephronophthisis 19 (OMIM:616217, 1/2); Senior-Boichis syndrome (ORPHA:84081, occasional)
- DGKE (diacylglycerol kinase epsilon): immunoglobulin-mediated membranoproliferative glomerulonephritis (OMIM:615008, 4/9)
- DNAJB11 (DnaJ heat shock protein family (Hsp40) member B11): polycystic kidney disease 6 with or without polycystic liver disease (OMIM:618061, 7/23); Autosomal dominant polycystic kidney disease (ORPHA:730, frequent)
- DSTYK (dual serine/threonine and tyrosine protein kinase): congenital anomalies of kidney and urinary tract 1 (OMIM:610805, 3/12)
- DZIP1L (DAZ interacting zinc finger protein 1 like): polycystic kidney disease 5 (OMIM:617610, 4/7); Autosomal recessive polycystic kidney disease (ORPHA:731, frequent)
- EHHADH (enoyl-CoA hydratase and 3-hydroxyacyl CoA dehydrogenase): Primary Fanconi renotubular syndrome (ORPHA:3337, occasional)
- EMP2 (epithelial membrane protein 2): Hereditary steroid-resistant nephrotic syndrome (ORPHA:656, frequent)
- EXOC3L2 (exocyst complex component 3 like 2): brain malformation renal syndrome (OMIM:620943, 1/1)
- FAN1 (FANCD2 and FANCI associated nuclease 1): karyomegalic interstitial nephritis (OMIM:614817)
- FN1 (fibronectin 1): glomerulopathy with fibronectin deposits 2 (OMIM:601894, 3/8)
- GANAB (glucosidase II alpha subunit): Autosomal dominant polycystic kidney disease (ORPHA:730, frequent)
- GAPVD1 (GTPase activating protein and VPS9 domains 1): Hereditary steroid-resistant nephrotic syndrome (ORPHA:656, frequent)
- GATM (glycine amidinotransferase): Primary Fanconi renotubular syndrome (ORPHA:3337, occasional)
- GLIS2 (GLIS family zinc finger 2): nephronophthisis 7 (OMIM:611498)
- GSN (gelsolin): AGel amyloidosis (ORPHA:85448, very rare); Finnish type amyloidosis (OMIM:105120, 2/2)
- HNF1B (HNF1 homeobox B): renal cysts and diabetes syndrome (OMIM:137920, frequent)
- IFNG (interferon gamma): Tuberous sclerosis complex (ORPHA:805, very rare)
- IFT122 (intraflagellar transport 122): cranioectodermal dysplasia 1 (OMIM:218330, 1/2)
- IFT140 (intraflagellar transport 140): Autosomal dominant polycystic kidney disease (ORPHA:730, frequent); polycystic kidney disease 9 (OMIM:621164, 2/73); Cranioectodermal dysplasia 5 (OMIM:621180, 5/6); 1 more
- IFT43 (intraflagellar transport 43): cranioectodermal dysplasia 3 (OMIM:614099, 1/2)
- IFT54 (intraflagellar transport 54): Senior-Loken syndrome 9 (OMIM:616629, 8/8); Senior-Loken syndrome (ORPHA:3156, very frequent)
- IFT56 (intraflagellar transport 56): biliary, renal, neurologic, and skeletal syndrome (OMIM:619534, 1/6)
- INF2 (inverted formin 2): Hereditary steroid-resistant nephrotic syndrome (ORPHA:656, frequent); focal segmental glomerulosclerosis 5 (OMIM:613237); Charcot-Marie-Tooth disease dominant intermediate E (OMIM:614455, 11/12)
- INVS (inversin): nephronophthisis 2 (OMIM:602088, 5/5); Senior-Loken syndrome (ORPHA:3156, very frequent)
- IQCB1 (IQ motif containing B1): Senior-Loken syndrome 5 (OMIM:609254); Senior-Loken syndrome (ORPHA:3156, very frequent)
- JAG1 (jagged canonical Notch ligand 1): Alagille syndrome due to a JAG1 point mutation (OMIM:118450, 4/187)
- KANK2 (KN motif and ankyrin repeat domains 2): Hereditary steroid-resistant nephrotic syndrome (ORPHA:656, frequent)
- LAGE3 (L antigen family member 3): Galloway-Mowat syndrome 2, X-linked (OMIM:301006, 3/3)
- LAMA5 (laminin subunit alpha 5): Hereditary steroid-resistant nephrotic syndrome (ORPHA:656, frequent); nephrotic syndrome, IIa 26 (OMIM:620049, 1/6)
- LAMB2 (laminin subunit beta 2): Pierson syndrome (OMIM:609049, 4/4); LAMB2-related infantile-onset nephrotic syndrome (OMIM:614199, 3/3)
- LMX1B (LIM homeobox transcription factor 1 beta): Nail-patella syndrome (ORPHA:2614, occasional); Salcedo Syndrome (OMIM:256020, 5/13)
- LYZ (lysozyme): hereditary systemic amyloidosis 5 (OMIM:620658, 4/6)
- LZTFL1 (leucine zipper transcription factor like 1): Bardet-Biedl syndrome 17 (OMIM:615994, 3/4)
- MAFB (MAF bZIP transcription factor B): multicentric carpo-tarsal osteolysis with or without nephropathy (OMIM:166300, 10/21)
- MAGI2 (membrane associated guanylate kinase, WW and PDZ domain containing 2): Hereditary steroid-resistant nephrotic syndrome (ORPHA:656, frequent); nephrotic syndrome 15 (OMIM:617609, 1/3)
- MAPKBP1 (mitogen-activated protein kinase binding protein 1): nephronophthisis 20 (OMIM:617271, 5/8)
- MEFV (MEFV innate immunity regulator, pyrin): autosomal recessive familial Mediterranean fever (OMIM:249100, 6/115)
- MMUT (methylmalonyl-CoA mutase): methylmalonic aciduria due to methylmalonyl-CoA mutase deficiency (OMIM:251000)
- MUC1 (mucin 1, cell surface associated): tubulointerstitial kidney disease, autosomal dominant, 2 (OMIM:174000)
- MYO1E (myosin IE): Hereditary steroid-resistant nephrotic syndrome (ORPHA:656, frequent); focal segmental glomerulosclerosis 6 (OMIM:614131, 1/5)
- MYOCD (myocardin): megabladder, congenital (OMIM:618719, 1/14)
- NDUFAF6 (NADH:ubiquinone oxidoreductase complex assembly factor 6): Fanconi renotubular syndrome 5 (OMIM:618913, 11/12); Primary Fanconi renotubular syndrome (ORPHA:3337, occasional)
- NEK8 (NIMA related kinase 8): Autosomal dominant polycystic kidney disease (ORPHA:730, frequent); polycystic kidney disease 8 (OMIM:620903, 13/14); nephronophthisis 9 (OMIM:613824, 3/3)
- NOD2 (nucleotide binding oligomerization domain containing 2): Blau syndrome (ORPHA:90340, occasional)
- NOS1AP (nitric oxide synthase 1 adaptor protein): nephrotic syndrome, type 22 (OMIM:619155, 1/1)
- NPHP1 (nephrocystin 1): Joubert syndrome with renal defect (OMIM:609583, 1/2); Senior-Loken syndrome 1 (OMIM:266900, 6/8); nephronophthisis 1 (OMIM:256100); 1 more
- NPHP3 (nephrocystin 3): Meckel syndrome 7 (OMIM:267010, 2/7); nephronophthisis 3 (OMIM:604387, 16/16); Renal-Hepatic-Pancreatic Dysplasia 1 (OMIM:208540, 2/2); 1 more
- NPHP4 (nephrocystin 4): Senior-Loken syndrome 4 (OMIM:606996, 21/21); nephronophthisis 4 (OMIM:606966); Senior-Loken syndrome (ORPHA:3156, very frequent)
- NPHS1 (NPHS1 adhesion molecule, nephrin): congenital nephrotic syndrome, Finnish type (OMIM:256300, 1/3); Hereditary steroid-resistant nephrotic syndrome (ORPHA:656, frequent)
- NPHS2 (NPHS2 stomatin family member, podocin): Hereditary steroid-resistant nephrotic syndrome (ORPHA:656, frequent); nephrotic syndrome, type 2 (OMIM:600995, 7/9)
- NUP107 (nucleoporin 107): Galloway-Mowat syndrome 7 (OMIM:618348, 11/12); nephrotic syndrome, type 11 (OMIM:616730); Hereditary steroid-resistant nephrotic syndrome (ORPHA:656, frequent)
- NUP133 (nucleoporin 133): Galloway-Mowat syndrome 8 (OMIM:618349, 4/4); Hereditary steroid-resistant nephrotic syndrome (ORPHA:656, frequent); nephrotic syndrome, type 18 (OMIM:618177, 3/3)
- NUP160 (nucleoporin 160): Hereditary steroid-resistant nephrotic syndrome (ORPHA:656, frequent)
- NUP205 (nucleoporin 205): Hereditary steroid-resistant nephrotic syndrome (ORPHA:656, frequent); nephrotic syndrome, type 13 (OMIM:616893)
- NUP37 (nucleoporin 37): Hereditary steroid-resistant nephrotic syndrome (ORPHA:656, frequent)
- NUP85 (nucleoporin 85): Hereditary steroid-resistant nephrotic syndrome (ORPHA:656, frequent); nephrotic syndrome, type 17 (OMIM:618176, 3/4)
- NUP93 (nucleoporin 93): Hereditary steroid-resistant nephrotic syndrome (ORPHA:656, frequent); nephrotic syndrome, type 12 (OMIM:616892)
- OCRL (OCRL inositol polyphosphate-5-phosphatase): oculocerebrorenal syndrome (OMIM:309000)
- OSGEP (O-sialoglycoprotein endopeptidase): Galloway-Mowat syndrome 3 (OMIM:617729)
- PAX2 (paired box 2): Hereditary steroid-resistant nephrotic syndrome (ORPHA:656, frequent); focal segmental glomerulosclerosis 7 (OMIM:616002, 9/18); renal coloboma syndrome (OMIM:120330, 2/4)
- PKD1 (polycystin 1, transient receptor potential channel interacting): Autosomal dominant polycystic kidney disease (ORPHA:730, frequent)
- PKD2 (polycystin 2, transient receptor potential cation channel): Autosomal dominant polycystic kidney disease (ORPHA:730, frequent)
- PKHD1 (PKHD1 ciliary IPT domain containing fibrocystin/polyductin): Autosomal recessive polycystic kidney disease (ORPHA:731, frequent)
- PLCE1 (phospholipase C epsilon 1): Hereditary steroid-resistant nephrotic syndrome (ORPHA:656, frequent); nephrotic syndrome, type 3 (OMIM:610725, 11/14)
- PLD4 (phospholipase D family member 4): Systemic Lupus Erythematosus 18 (OMIM:621369, 1/1)
- PRKCD (protein kinase C delta): autoimmune lymphoproliferative syndrome, type III caused by mutation in PRKCD (OMIM:615559, 1/3)
- PSKH1 (protein serine kinase H1): cholestasis, progressive familial intrahepatic, 13 (OMIM:620962, 1/1)
- PTPRO (protein tyrosine phosphatase receptor type O): Hereditary steroid-resistant nephrotic syndrome (ORPHA:656, frequent); nephrotic syndrome, type 6 (OMIM:614196, 1/5)
- RAD51C (RAD51 paralog C): Fanconi anemia complementation group O (OMIM:613390, 1/1)
- RNU7-1 (RNA, U7 small nuclear 1): Aicardi-Goutieres syndrome 9 (OMIM:619487, 3/16)
- ROBO1 (roundabout guidance receptor 1): neurooculorenal syndrome (OMIM:620305, 1/8)
- RPGRIP1L (RPGRIP1 like): Joubert syndrome 7 (OMIM:611560, 6/7); COACH Syndrome 3 (OMIM:619113, 2/2)
- RRM2B (ribonucleotide reductase regulatory TP53 inducible subunit M2B): Rod-Cone Dystrophy, Sensorineural Deafness, and Fanconi-Type Renal Dysfunction (OMIM:268315, 3/6)
- SDCCAG8 (SHH signaling and ciliogenesis regulator SDCCAG8): Bardet-Biedl syndrome 16 (OMIM:615993, 2/2); Senior-Loken syndrome (ORPHA:3156, very frequent)
- SEC61A1 (SEC61 translocon subunit alpha 1): hyperuricemic nephropathy, familial juvenile type 4 (OMIM:617056, 1/6)
- SGPL1 (sphingosine-1-phosphate lyase 1): nephrotic syndrome 14 (OMIM:617575, 5/9)
- SLC34A1 (solute carrier family 34 member 1): Primary Fanconi renotubular syndrome (ORPHA:3337, occasional)
- SLC37A4 (solute carrier family 37 member 4): Glycogen storage disease due to glucose-6-phosphatase deficiency type Ib (ORPHA:79259, very rare)
- SLC41A1 (solute carrier family 41 member 1): nephronophthisis-like nephropathy 2 (OMIM:619468, 2/2)
- SLC7A7 (solute carrier family 7 member 7): lysinuric protein intolerance (OMIM:222700)
- SMARCAL1 (SNF2 related chromatin remodeling annealing helicase 1): Schimke immuno-osseous dysplasia (ORPHA:1830, occasional); Schimke immuno-osseous dysplasia (OMIM:242900, 2/2)
- SPRY2 (sprouty RTK signaling antagonist 2): IgA nephropathy, susceptibility to, 3 (OMIM:616818, 2/11)
- SRCAP (Snf2 related CREBBP activator protein): Floating-Harbor syndrome (ORPHA:2044, very rare)
- TBC1D8B (TBC1 domain family member 8B): Hereditary steroid-resistant nephrotic syndrome (ORPHA:656, frequent); nephrotic syndrome, type 20 (OMIM:301028, 2/4)
- TMEM126B (transmembrane protein 126B): mitochondrial complex I deficiency, nuclear type 29 (OMIM:618250)
- TMEM67 (transmembrane protein 67): COACH syndrome 1 (OMIM:216360, 3/12); Senior-Boichis syndrome (ORPHA:84081, occasional); nephronophthisis 11 (OMIM:613550, 7/7); 1 more
- TP53RK (TP53 regulating kinase): Galloway-Mowat syndrome 4 (OMIM:617730, 1/4)
- TPRKB (TP53RK binding protein): Galloway-Mowat syndrome 5 (OMIM:617731, 1/2)
- TRPC6 (transient receptor potential cation channel subfamily C member 6): Hereditary steroid-resistant nephrotic syndrome (ORPHA:656, frequent); focal segmental glomerulosclerosis 2 (OMIM:603965)
- TSC1 (TSC complex subunit 1): Tuberous sclerosis complex (ORPHA:805, very rare)
- TSC2 (TSC complex subunit 2): Tuberous sclerosis complex (ORPHA:805, very rare)
- TTC21B (tetratricopeptide repeat domain 21B): asphyxiating thoracic dystrophy 4 (OMIM:613819, 2/2); nephronophthisis 12 (OMIM:613820)
- UMOD (uromodulin): familial juvenile hyperuricemic nephropathy type 1 (OMIM:162000, 91/182)
- WDR19 (WD repeat domain 19): Senior-Loken syndrome 8 (OMIM:616307, 4/4); cranioectodermal dysplasia 4 (OMIM:614378, 1/2); asphyxiating thoracic dystrophy 5 (OMIM:614376, 1/1); 2 more
- WT1 (WT1 transcription factor): Hereditary steroid-resistant nephrotic syndrome (ORPHA:656, frequent); nephrotic syndrome type 4 (OMIM:256370, 18/19); Denys-Drash syndrome (OMIM:194080); 1 more
- XPNPEP3 (X-prolyl aminopeptidase 3): nephronophthisis-like nephropathy 1 (OMIM:613159, 2/5)
- YRDC (yrdC N6-threonylcarbamoyltransferase domain containing): Galloway-Mowat syndrome 10 (OMIM:619609, 3/3)
- ZMPSTE24 (zinc metallopeptidase STE24): mandibuloacral dysplasia with type B lipodystrophy (OMIM:608612, 1/1)

Genes in whose patients this phenotype was looked for and not seen (1):
- PKD2 : polycystic kidney disease 2 (OMIM:613095, 0/1)
